Organism: Gallus gallus
Source: miEAA, miRBase Seed family mature

microRNAs (1):
gga-miR-7462-5p

microRNA set: AACCUCA
